PMC3052437-mmc2.xls-Control Macrophage-RSG UP-Common Name
Homo sapiens, Enrichr library Rummagene signatures

Study: PMC3052437
Set type: gene sets mined from supplementary tables of open-access papers
Resource: https://rummagene.com/

Labelled up (57):
- AK2 (adenylate kinase 2)
- ALG9 (ALG9 alpha-1,2-mannosyltransferase)
- ATP2B1 (ATPase plasma membrane Ca2+ transporting 1)
- BAK1 (BCL2 antagonist/killer 1)
- BCL2 (BCL2 apoptosis regulator)
- BMPR2 (bone morphogenetic protein receptor type 2)
- CD86 (CD86 molecule)
- CD93 (CD93 molecule)
- CDC37L1 (cell division cycle 37 like 1, HSP90 cochaperone)
- CDC42SE2 (CDC42 small effector 2)
- CEP43 (centrosomal protein 43)
- CHD2 (chromodomain helicase DNA binding protein 2)
- CSF2 (colony stimulating factor 2)
- EGR3 (early growth response 3)
- EMP1 (epithelial membrane protein 1)
- ERCC1 (ERCC excision repair 1, endonuclease non-catalytic subunit)
- FLI1 (Fli-1 proto-oncogene, ETS transcription factor)
- FPGT (fucose-1-phosphate guanylyltransferase)
- GLYR1 (glyoxylate reductase 1 homolog)
- HYCC1 (hyccin PI4KA lipid kinase complex subunit 1)
- IRF5 (interferon regulatory factor 5)
- MEGF9 (multiple EGF like domains 9)
- MFHAS1 (multifunctional ROCO family signaling regulator 1)
- MGA (MAX dimerization protein MGA)
- MMAA (metabolism of cobalamin associated A)
- MRTFB (myocardin related transcription factor B)
- NETO2 (neuropilin and tolloid like 2)
- NFXL1 (nuclear transcription factor, X-box binding like 1)
- NLRC4 (NLR family CARD domain containing 4)
- OPN3 (opsin 3)
- OXR1 (oxidation resistance 1)
- PAPOLG (poly(A) polymerase gamma)
- PDCD4 (programmed cell death 4)
- POLR3E (RNA polymerase III subunit E)
- PRKAA1 (protein kinase AMP-activated catalytic subunit alpha 1)
- PTPRF (protein tyrosine phosphatase receptor type F)
- RCAN2 (regulator of calcineurin 2)
- SEMA3C (semaphorin 3C)
- SEPTIN10 (septin 10)
- SLC16A1 (solute carrier family 16 member 1)
- SOCS5 (suppressor of cytokine signaling 5)
- SRPK2 (SRSF protein kinase 2)
- SRRM1 (serine and arginine repetitive matrix 1)
- TLR4 (toll like receptor 4)
- TNFRSF21 (TNF receptor superfamily member 21)
- TNFSF15 (TNF superfamily member 15)
- TRIM68 (tripartite motif containing 68)
- TSPYL5 (TSPY like 5)
- TXLNG (taxilin gamma)
- USP25 (ubiquitin specific peptidase 25)
- ZFR (zinc finger RNA binding protein)
- ZNF146 (zinc finger protein 146)
- ZNF486 (zinc finger protein 486)
- ZNF506 (zinc finger protein 506)
- ZNF679 (zinc finger protein 679)
- ZNF722 (zinc finger protein 722)
- ZNF735 (zinc finger protein 735)
